Phenotype: absent trophoblast giant cells
Species: Mus musculus
Database: Mouse Genome Informatics, Mammalian Phenotype annotations of single-gene genotypes
Description: missing cells of the extraembryonic cell layer that contribute to the placenta
Identifier: MP:0001714
Synonyms: absence of trophoblast cells
Parent terms: is a decreased trophoblast giant cell number

Genes whose perturbation gives this phenotype (16):
- Osbp (oxysterol binding protein): Osbp<em1(IMPC)Tcp>/Osbp<em1(IMPC)Tcp>
- Birc5 (baculoviral IAP repeat-containing 5): Birc5<tm1Vaux>/Birc5<tm1Vaux> PMID:11084331
- Exosc2 (exosome component 2): Exosc2<em1(IMPC)J>/Exosc2<em1(IMPC)J> PMID:37940010
- Fzr1 (fizzy and cell division cycle 20 related 1): Fzr1<Gt(RRJ067)Byg>/Fzr1<Gt(RRJ067)Byg> PMID:19160489; Fzr1<Gt(3003)Tgen>/Fzr1<Gt(3003)Tgen> PMID:20530197
- Sall4 (spalt like transcription factor 4): Sall4<tm1Tre>/Sall4<+> PMID:17060609
- Rybp (RING1 and YY1 binding protein): Rybp<tm1Nisa>/Rybp<tm1Nisa> PMID:16055728
- Vps4b (vacuolar protein sorting 4B): Vps4b<em1.1Nju>/Vps4b<em1.1Nju> PMID:33682352
- Eomes (eomesodermin): Eomes<tm1Jrt>/Eomes<tm1Jrt> PMID:15788452
- Senp2 (SUMO/sentrin specific peptidase 2): Senp2<tm1Whsu>/Senp2<tm1Whsu> PMID:19090619
- Brca1 (breast cancer 1, early onset): Brca1<tm1Mak>/Brca1<tm1Mak> PMID:8674108
- Dnm1l (dynamin 1-like): Dnm1l<tm1.2Hise>/Dnm1l<tm1.2Hise> PMID:19752021
- Nup93 (nucleoporin 93): Nup93<em1(IMPC)Mbp>/Nup93<em1(IMPC)Mbp>
- Cdx2 (caudal type homeobox 2): Cdx2<tm1Fbe>/Cdx2<tm1Fbe> PMID:15788452
- Pdcd7 (programmed cell death 7): Pdcd7<em1(IMPC)Mbp>/Pdcd7<em1(IMPC)Mbp>
- Tead4 (TEA domain family member 4): Tead4<tm1.1Bnno>/Tead4<tm1.1Bnno> PMID:17913785; Tead4<tm1Hssk>/Tead4<tm1Hssk> PMID:18083014
- Eny2 (ENY2 transcription and export complex 2 subunit): Eny2<em1(IMPC)Bay>/Eny2<em1(IMPC)Bay>
